# Artery cell, Artery

Organism: Mus musculus
Source: CellMarker 2.0
Tissue: Artery
Condition: normal

Marker genes (4):
- Bmx (BMX non-receptor tyrosine kinase): experiment (PMID 33057196)
- Sox17 (SRY (sex determining region Y)-box 17): experiment (PMID 34474596)
- Gja5 (gap junction protein, alpha 5): experiment (PMID 33057196)
- Vwf (Von Willebrand factor): experiment (PMID 33057196)

Cell Ontology: CL:1001045
Papers: Role of Venous Endothelial Cells in Developmental and Pathologic Angiogenesis. Circulation 2021 (PMID 34474596) | Capillary cell-type specialization in the alveolus. Nature 2020 (PMID 33057196)
